Disease: subcortical band heterotopia
Species: Drosophila melanogaster
Database: Alliance of Genome Resources disease annotations
Description: A congenital nervous system abnormality characterized by migration of neurons to ectopic locations in the brain where the neurons form areas that appear as band-like clusters of white tissue underneath the gray tissue of the cerebral cortex.
Identifier: DOID:0111169
Synonyms: band heterotopia; band heterotopia of brain; BH; bilateral subcortical heterotopia; DC syndrome; double cortex
Parent terms: is a congenital nervous system abnormality
Evidence codes: IEA electronic annotation

Associated genes (3):
- CG17528 (uncharacterized protein): implicated via orthology, IEA based on DCX (Hsa)
- DCX-EMAP (Doublecortin-domain-containing echinoderm-microtubule-associated protein): implicated via orthology, IEA based on EML1 (Hsa), Eml1 (Mmu), Eml1 (Rno)
- l(2)05287 (lethal (2) 05287): implicated via orthology, IEA based on NAN1 (Sce)
